# TRAF6 mediated NF-kB activation

Organism: Homo sapiens
Source: Harmonizome dataset Reactome Pathways
Set type: pathway
Association: protein-pathway associations from curated pathways
Measurement: association by literature curation

Genes (24):
- AGER (advanced glycosylation end-product specific receptor)
- APP (amyloid beta precursor protein)
- CHUK (component of inhibitor of nuclear factor kappa B kinase complex)
- DHX9 (DExH-box helicase 9)
- HMGB1 (high mobility group box 1)
- IFIH1 (interferon induced with helicase C domain 1)
- IKBKB (inhibitor of nuclear factor kappa B kinase subunit beta)
- IKBKG (inhibitor of nuclear factor kappa B kinase regulatory subunit gamma)
- MAP3K1 (mitogen-activated protein kinase kinase kinase 1)
- MAVS (mitochondrial antiviral signaling protein)
- MYD88 (MYD88 innate immune signal transduction adaptor)
- NFKB1 (nuclear factor kappa B subunit 1)
- NFKB2 (nuclear factor kappa B subunit 2)
- NFKBIA (NFKB inhibitor alpha)
- NFKBIB (NFKB inhibitor beta)
- RELA (RELA proto-oncogene, NF-kB subunit)
- RIGI (RNA sensor RIG-I)
- RNF135 (ring finger protein 135)
- S100A12 (S100 calcium binding protein A12)
- S100B (S100 calcium binding protein B)
- SAA1 (serum amyloid A1)
- TRAF2 (TNF receptor associated factor 2)
- TRAF6 (TNF receptor associated factor 6)
- TRIM25 (tripartite motif containing 25)

Link: http://www.reactome.org/PathwayBrowser/#/R-HSA-933542
